# Mammary-b Cell

Organism: Homo sapiens
Source: Enrichr library Tabula Sapiens
Set type: marker genes of a cell type
Resource: https://tabula-sapiens-portal.ds.czbiohub.org/

Genes (100):
- B2M (beta-2-microglobulin)
- BTG1 (BTG anti-proliferation factor 1)
- CD74 (CD74 molecule)
- CXCR4 (C-X-C motif chemokine receptor 4)
- EEF1A1 (eukaryotic translation elongation factor 1 alpha 1)
- EEF1B2 (eukaryotic translation elongation factor 1 beta 2)
- EEF1D (eukaryotic translation elongation factor 1 delta)
- EIF1 (eukaryotic translation initiation factor 1)
- FAU (FAU ubiquitin like and ribosomal protein S30 fusion)
- FTH1 (ferritin heavy chain 1)
- FTL (ferritin light chain)
- GAPDH (glyceraldehyde-3-phosphate dehydrogenase)
- HERPUD1 (homocysteine inducible ER protein with ubiquitin like domain 1)
- HLA-A (major histocompatibility complex, class I, A)
- HLA-B (major histocompatibility complex, class I, B)
- HLA-DRA (major histocompatibility complex, class II, DR alpha)
- LAPTM5 (lysosomal protein transmembrane 5)
- MT-ATP6 (mitochondrially encoded ATP synthase 6)
- MT-CO1 (mitochondrially encoded cytochrome c oxidase I)
- MT-CO2 (mitochondrially encoded cytochrome c oxidase II)
- MT-CO3 (mitochondrially encoded cytochrome c oxidase III)
- MT-CYB (mitochondrially encoded cytochrome b)
- MT-ND2 (mitochondrially encoded NADH dehydrogenase 2)
- MT-ND3 (mitochondrially encoded NADH dehydrogenase 3)
- MT-ND4 (mitochondrially encoded NADH dehydrogenase 4)
- MT-ND5 (mitochondrially encoded NADH dehydrogenase 5)
- NACA (nascent polypeptide associated complex subunit alpha)
- OAZ1 (ornithine decarboxylase antizyme 1)
- PFDN5 (prefoldin subunit 5)
- PTMA (prothymosin alpha)
- RACK1 (receptor for activated C kinase 1)
- RPL10A (ribosomal protein L10a)
- RPL11 (ribosomal protein L11)
- RPL12 (ribosomal protein L12)
- RPL13A (ribosomal protein L13a)
- RPL14 (ribosomal protein L14)
- RPL15 (ribosomal protein L15)
- RPL18 (ribosomal protein L18)
- RPL18A (ribosomal protein L18a)
- RPL19 (ribosomal protein L19)
- RPL21 (ribosomal protein L21)
- RPL23A (ribosomal protein L23a)
- RPL26 (ribosomal protein L26)
- RPL27 (ribosomal protein L27)
- RPL27A (ribosomal protein L27a)
- RPL28 (ribosomal protein L28)
- RPL29 (ribosomal protein L29)
- RPL3 (ribosomal protein L3)
- RPL30 (ribosomal protein L30)
- RPL32 (ribosomal protein L32)
- RPL34 (ribosomal protein L34)
- RPL35 (ribosomal protein L35)
- RPL35A (ribosomal protein L35a)
- RPL36 (ribosomal protein L36)
- RPL37 (ribosomal protein L37)
- RPL37A (ribosomal protein L37a)
- RPL39 (ribosomal protein L39)
- RPL41 (ribosomal protein L41)
- RPL5 (ribosomal protein L5)
- RPL6 (ribosomal protein L6)
- RPL7A (ribosomal protein L7a)
- RPL8 (ribosomal protein L8)
- RPL9 (ribosomal protein L9)
- RPLP0 (ribosomal protein lateral stalk subunit P0)
- RPLP1 (ribosomal protein lateral stalk subunit P1)
- RPLP2 (ribosomal protein lateral stalk subunit P2)
- RPS10 (ribosomal protein S10)
- RPS11 (ribosomal protein S11)
- RPS13 (ribosomal protein S13)
- RPS14 (ribosomal protein S14)
- RPS15 (ribosomal protein S15)
- RPS15A (ribosomal protein S15a)
- RPS16 (ribosomal protein S16)
- RPS18 (ribosomal protein S18)
- RPS19 (ribosomal protein S19)
- RPS2 (ribosomal protein S2)
- RPS20 (ribosomal protein S20)
- RPS21 (ribosomal protein S21)
- RPS23 (ribosomal protein S23)
- RPS24 (ribosomal protein S24)
- RPS25 (ribosomal protein S25)
- RPS26 (ribosomal protein S26)
- RPS27 (ribosomal protein S27)
- RPS27A (ribosomal protein S27a)
- RPS28 (ribosomal protein S28)
- RPS29 (ribosomal protein S29)
- RPS3 (ribosomal protein S3)
- RPS3A (ribosomal protein S3A)
- RPS4X (ribosomal protein S4 X-linked)
- RPS5 (ribosomal protein S5)
- RPS6 (ribosomal protein S6)
- RPS7 (ribosomal protein S7)
- RPS8 (ribosomal protein S8)
- RPS9 (ribosomal protein S9)
- RPSA (ribosomal protein SA)
- TMSB10 (thymosin beta 10)
- TMSB4X (thymosin beta 4 X-linked)
- TPT1 (tumor protein, translationally-controlled 1)
- TXNIP (thioredoxin interacting protein)
- UBA52 (ubiquitin A-52 residue ribosomal protein fusion product 1)
